# inositol-4,5,6-triphosphate 5-phosphatase activity

Organism: Candida dubliniensis CD36
Source: Gene Ontology annotations
Aspect: molecular function
Evidence codes: IEA electronic annotation

Catalysis of the reaction: 1D-myo-inositol 4,5,6-trisphosphate + H2O = 1D-myo-inositol 4,6-bisphosphate + phosphate.

Genes annotated directly (1):
- CD36_22490 (phosphatidylinositol-3-/phosphoinositide 5-phosphatase): enables, IEA

Identifier: GO:1990648
Parent terms: is a inositol trisphosphate phosphatase activity
